Organism: Schizosaccharomyces pombe
Source: PomBase single-locus phenotype annotations

Genes whose perturbation gives this phenotype (4):
- ain1 (alpha-actinin): ain1-R216E (amino_acid_mutation, Overexpression, microscopy) PMID:27075176
- grn1 (GTPase Grn1): grn1delta (deletion, cell growth assay) PMID:16251348
- imp2 (F-BAR domain protein Imp2): imp2::ura4 (disruption, Not assayed or wild type, cell growth assay) PMID:9786952
- pab1 (serine/threonine protein phosphatase PP2A regulatory subunit B-55 Pab1): pab1delta (deletion, microscopy) PMID:23173672

Further genes annotated to more specific terms (7):
byr4 cdc16 cdc7 cdt1 csc1 fkh2 ucp3

Phenotype: multinucleate multiseptate vegetative cell, septa grouped
A cell morphology phenotype observed in the vegetative growth phase of the life cycle in which a cell has two or more nuclei and more than one septum, and the septa are grouped together between two compartments, one or more of which may contain multiple nuclei.
Identifier: FYPO:0001254
Synonyms: multinucleate multiseptate cell, septa grouped during vegetative growth
Parent terms: is a multinucleate multiseptate vegetative cell; is a multiseptate vegetative cell, septa grouped
Child terms with annotated genes: binucleate multiseptate cell, septa grouped (7)
